# A101D SKIN TenPx38

Organism: Homo sapiens
Source: Enrichr library CCLE Proteomics 2020
Set type: proteins with high abundance in a cell line or tissue by mass spectrometry
Resource: https://portals.broadinstitute.org/ccle

Genes (964):
NBAS, FASTKD4, RNF170, MRPS15, EEA1, MED24, PEX6, GTF2H3, LETM1, M6PR, RRP1, SLC12A9, EXT2, SELENOM, METTL21A, LARP7, RAB5C, TYMP, SLC17A5, SLC25A3, TNPO3, FTSJ3, MCUR1, FRMD4A, OXNAD1,
SGCB, PLPP1, AARS2, PES1, NSUN3, FNDC3B, CDKL5, RER1, TMEM127, CD177, TMEM230, SCARB1, MRPL19, MRPS5, TMEM87B, ERCC3, FASTKD1, MORC3, PRP4K, ASAH1, RGPD5, LANCL2, MANBAL, IMP4, SLC35F6,
EMC1, CISD2, TMEM115, NOL6, PLEKHA3, HARS2, RAB6B, RAB1A, AFAP1, CISD3, ST3GAL5, DHX37, RDX, TOR1A, UPP1, SUGP2, SETD9, SLC25A6, OSGEPL1, CLDND1, PIGS, MRS2, GLCE, GPM6B, CCZ1,
ATP6V0D1, CERS2, C3, PREB, VAMP3, LSS, TM9SF2, VPS45, POLR3C, NAGLU, UBL3, FREM1, MRPL24, IL6ST, TSLIG3A, FAHD2A, NOC3L, PDIA4, POLR1A, MRPS26, ICMT, CCNH, MFN1, CS, WDR75,
S100A3, ACOT7, BLTP2, CTSK, CD40, TRPV2, ARL6IP5, RPUSD4, RCC1L, HSD17B7, GFM1, TMEM214, CLK1, SEC61A1, CYB5R3, ALDH18A1, TBL2, TMEM161A, TSPAN13, PRPF8, APOOL, TFRC, STT3B, ATRAID, MOSPD1,
UTP11, GNPTG, CYCS, TMUB1, MYO3A, RPS3, PTN, NRP2, WDR11, APMAP, MT-CO2, CXCL8, DPY19L1, MOGS, RETREG3, PTGS2, ATP6V0A1, WASHC4, TMEM131, BRIX1, FAM219A, EPDR1, SYTL4, MRPL2, PUSL1,
CYC1, CCNT2, MLPH, MYBBP1A, RPL35A, EFR3B, PNPLA8, APOBEC3C, KRABD3, AGTRAP, MRPL20, AKAP17A, MAGEB2, VKORC1L1, PNO1, PSMD1, TIMM21, TAP2, RAB23, MCTP1, PLOD3, PMPCA, TGFBR3, RPL27, YIPF5,
SSX1, ANKS1B, TIMM17A, PSME3, PTPN1, MTCH2, UQCC1, SNRNP200, FAM120C, DDX39A, PTCD3, ATP12A, CADM3, RMDN3, IDH3A, MRPS24, HMCN1, SLC25A12, AUP1, OPA1, ATP5PB, UQCR10, UTP6, MCAT, SNX11,
LAMA1, NDUFB4, SENP3, GAGE7, TFB2M, WDR43, RSL1D1, GNL2, MICOS10, SDAD1, COL15A1, CD19, ABCF2, MYDGF, ZBTB11, RAB5IF, MDM2, BAK1, ATP2A2, TTF1, MRPL48, TAOK1, ATP2C1, ENPP1, SLC25A1,
TFR2, CDC27, COA1, MGAM, NGFR, SND1, NOL9, TBXAS1, ZMYND19, SPRR2D, SPRED1, ENTPD6, MRPS21, CERCAM, PHF1, SLC33A1, ARMC10, WDR3, ZNF341, ACSL6, NOC4L, MYO1B, ANKRD35, PEX16, ACP5,
COMMD2, VMA22, COX7A2L, POLR1B, VCY, LRPPRC, GET1, LIPA, STX3, SLC23A2, SCO2, PIGH, PLRG1, ACOT9, TIMMDC1, PDCD11, NCLN, ARSI, MIPEP, PTDSS2, RAB21, TMEM201, ARHGEF11, BYSL, TAOK2,
ZCCHC17, PPAN, SCFD2, ZMPSTE24, GPR161, PI4KAP2, ALG11, THEM4, RAB27A, ORC3, MRPS33, URB1, CCPG1, ATM, FARP1, NDUFB6, CLPB, CLPX, ANTKMT, MRPS10, NDUFS7, COA3, RNF167, DDX55, AGPAT1,
ATP1A1, PEX26, GSTK1, MIMS1, POGLUT1, RETSAT, SOX10, LCN2, SPCS3, CDK5, DNAJC10, RRAGB, SYS1, TMEM245, ATP5MK, MRPL22, MED17, GBA1, EI24, SERPINA3, ARFGEF2, MBTPS1, STARD13, ATP6V1C1, MED31,
JAGN1, NOM1, IGSF8, ZNHIT6, GCC1, NAGPA, CADM4, SEC62, MRPS27, LCP2, CROT, SNAPC1, COLGALT1, MRPL3, CDK8, CIT, ST7, AGPAT2, ATL2, ZFYVE16, TMEM147, CFI, PPP4R3B, TMEM259, MLEC,
GTPBP4, ITGB8, GPNMB, RAB43, CDK19, ARL1, NOMO1, SOX13, CXCL1, SOD2, ALG1, MTERF4, NDUFA9, RNF185, RRP7A, NUP205, AGA, SSX2, SLC12A4, KDR, MOSPD2, MAGEB4, TIMM23, SERINC5, MRTO4,
CSGALNACT2, STXBP1, SLC27A4, MRPS34, RHOQ, AHR, PON2, SQOR, SLC25A11, CD200, ANKRD30A, LMNA, CPTP, SNX8, WDR46, PI4KA, TF, IMMT, MIA, CD96, PIGA, ATP6V0A2, MTG2, SFT2D1, MRPL4,
RAB7A, APOO, DNASE2, VPS35L, TFAP2C, SUPV3L1, OGDH, SLC1A4, ATP6V1A, COX4I1, BCAP31, RMP64, PC, PMS2, MAGEA1, MTG1, IDH3G, SOAT1, DDX27, SORBS2, MYO19, ATG4C, PLP1, MFGE8, MOCS1,
TGOLN2, ACSL1, MREG, PDE12, HUS1, TMEM222, ANAPC2, ABCD1, RPL7L1, CLCN3, SCAMP3, DDX51, ITGB3, KBTBD2, DDX56, ANAPC5, CYP51A1, KANSL1L, RRP1B, UAP1L1, MRPS17, EFCAB14, PNPLA4, USE1, PWP2,
SMIM7, RAB30, PSMB5, MMGT1, ATP6AP1, CPQ, SLC16A6, NOP14, HM13, EMC7, FOXD2, SEC11A, NOA1, USP20, SNX27, CYB5R2, MTRF1L, POFUT2, ACSL4, TAF1C, ERCC2, TMEM109, MTCH1, RAB15, EGFL7,
CLN6, APH1A, FASTKD3, PARN, PLEKHB2, NIP7, RAB9A, UBBP4, SLC7A1, CLCN7, ALG12, ATP5F1A, RPP40, HHIP, HSPA13, STBD1, NUP107, RPL3, GNA13, RPS16, INTS3, UTP25, VMA21, RPP30, BOLA3,
LONP1, SLC75A1, MFSD12, ATP13A1, GDAP2, TBX2, DNAJC13, ARFRP1, TMEM9B, PTTG1IP, AP2A1, ICAM1, TOE1, ARMCX3, COPZ2, TRIP12, PANX1, TM2D3, PHB2, CTSA, COL4A1, LSG1, MRPL15, KYNU, APOE,
DHX30, LTBR, NDUFS2, ELAC2, SPRYD7, COL18A1, UTP20, TMEM43, ANKRA2, DERL2, USP36, CSDE1, CMTM5, UTP15, TUT1, ACP6, PRAME, MRPL37, SYNM, SACM1L, GPHRB, SSR3, YIPF6, LAPTM4B, SURF4,
PTRH2, B3GAT3, TBX18, IGFBP7, MPV17, ATP5MF-PTCD1, UNC5C, IKBIP, WDR91, QSOX2, RNF157, COL9A3, MTX1, SEC61B, CEP15, TARS2, UXS1, INTS6, NAMPT, RNF121, DRAM2, ATP6V1D, SLC30A1, ABCC10, DCT,
NFS1, REV1, CA5B, PNPT1, ABCB8, PAK1IP1, PIGU, IMP3, SAMM50, NDUFB2, MRPS2, NIBAN1, MERTK, BOP1, MRPL10, TCAF2, TSR1, SLC25A4, MUL1, SLC39A14, COL22A1, MRPL47, LEPROTL1, CSPG4, SERPINE2,
MRPL23, YIPF3, LOXL2, SLC4A2, RAB13, SAGE1, UBE3C, BCS1L, MRPS9, DLL3, MRPS11, INTS8, LONP2, GTF2H2, HOXC13, TOR1AIP1, SVIL, SMPD1, TIMP3, CTSL, ESYT1, HK1, TRAF1, SPRYD4, FUNDC2,
TMCO1, NDUFB5, GDF15, HK2, PLOD1, FAHD2B, CKAP4, PTDSS1, RAB9B, NDUFA6, NACC2, MFSD6, MPZ, PIGT, NOMO2, TIMM50, SSR4, SFT2D2, COL19A1, TEX10, MTX2, RPL15, ELOVL1, MRPL44, NDUFB11,
DROSHA, ATP13A2, ALG2, TMEM135, TWNK, SRPX, MRPS16, NPC1, RPN1, NOP2, NID1, ARL8B, MAIP1, FAT3, MRPL35, MRPL21, SYVN1, RPUSD3, VWF, UBE4A, MUC17, ARHGEF40, RAB29, CHID1, MFN2,
ZDHHC20, SLC25A20, CCN3, PLPP3, ATP6AP2, SLC31A1, CCDC93, SLC25A31, ELAVL3, NNMT, RPS7, PIGK, ANKIB1, HIRA, HERC2, EMC2, MTA3, PIK3R3, HEXB, ADPGK, B4GALT7, ARSA, ATP5F1C, C1R, PUM3,
PLBD2, NKRF, IGFBP3, SLC39A1, MGAT5, ALG3, VCX3B, NDUFAF7, MRPL18, ITGB5, METTL17, GNPTAB, TRABD, APOL2, F8, RPF1, ABCC4, CHP1, YARS2, MPPED2, ERLEC1, GPR180, NICOL1, MTERF3, TMX2,
MAN1A2, MGST2, SSBP1, DNAJC11, USP19, CD63, SLC14A1, ATP6V1H, TUSC2, SFRP1, WDFY1, BCAP29, SLC26A2, TRMT2A, CNP, TRMT10C, APOBEC3F, THBS2, SFXN4, DDX24, SLC25A13, PPP1R3F, SAA2, TM9SF4, MCOLN1,
TRPV4, PI4K2A, MRPL16, BLZF1, TMED2, FUCA2, UTP3, RPL30, DPM1, GAGE3, GPAT3, AIFM1, POFUT1, RALY, DDOST, FAM199X, KRR1, OBSCN, NFXL1, GAGE2A, HLA-DMA, LAS1L, INPP5K, PSEN2, SPCS2,
TRUB2, PCYOX1, NUP160, HK3, TEFM, SEMA3B, CLPTM1, CEMIP2, GTPBP10, GPAA1, HDLBP, GHDC, TYRO3, GTF2H1, ITPR3, TXNRD2, STX8, FTL, SYTL5, VANGL1, LOXL4, TMED10, BAALC, RAB5A, RNMT,
OGDHL, ATAD3C, CLN5, GOSR2, APOD, TBL3, MRPL51, SLC35B2, CTSV, FAM3A, PTRH1, UTP18, POLRMT, INTS10, OGFOD3, STX16, APOBEC3D, CEBPZ, AGK, SPG7, KIAA0319L, BAIAP2L2, HLA-DMB, MIGA1, MED12,
PAGE5, HSPG2, NIFK, FAM20B, GUF1, AGAP3, WDR36, RPS4X, ST3GAL4, RAB8A, GOLT1B, SLC25A5, ANKFY1, SLC25A17, ATG9A, LYRM4, FITM2, RBM28, ATP6V1B2, TRIM33, CYP27A1, STRIP2, HEATR1, LMF2, TMEM33,
BCL2L13, PEX11A, SLC30A7, DHRS7B, MPDU1, CYB5R1, TTLL4, SLC19A1, TM2D1, RRP12, SULF1, FASTKD5, TMX4, SLC27A1, SCARB2, ABHD6, MAGEA12, TNXB, PEX3, LAMP2, ADIPOR2, TFB1M, CLTC, STOM, TRIM37,
FUNDC1, FSIP2, EMC4, ASB9, ABHD17A, ATP6V1B1, VMP1, RYR1, APBA1, ATRIP, NOC2L, AGPS, DAP3, SLC26A6, MED14, NSA2, CHPF, VWA8, ABHD16A, MRPS35, YME1L1, ATP1B3, SELENOO, MRPS30, ATP1A3,
PIK3R4, PFKFB4, USP39, VAMP7, NT5DC3, AHCYL2, PPT2, CAPN13, NOL10, SRPRA, MANBA, COL4A2, MAN2B1, HLA-DQB1, GNL3L, RLBP1, OSBPL8, FOXD3, BRI3, INTS1, MARS2, CLN3, ZNF622, IL4I1, CRELD1,
ATAD3A, PTCD2, DENND2B, LRRC59, ATXN7L2, CCDC22, VMA12, POGK, OSTM1, CDK9, LAMP1, TRMU, ANKH, SEL1L, CHST12, LYAR, ESRRA, CDK5RAP1, MAFF, MAGT1, SPG21, MTIF2, MIEF1, SPNS1, ATAD3B,
RFT1, CARS2, MRM2, LRP2, UGGT1, ACSL3, VARS2, IDH3B, LAMA4, B3GALT6, ATR, NUP93, ENC1, SRPRB
